# Double ureter

Organism: Homo sapiens
Source: DisGeNET, all sources
Class: Congenital Abnormality

Score 0.1 to 0.3 (27):
CPT2, GPC4, GATA6, GPC3, LMNA, AXIN1, ZMPSTE24, RPGRIP1L, PIGN, B9D1, WDPCP, TMEM216, MKS1, CEP55, RPGRIP1, CC2D2A, TMEM231, CSPP1, TCTN2, CEP290, FUZ, B9D2, VANGL1, TMEM107, TMEM67,
B3GLCT, KCTD1

Score below 0.1, mostly text-mined (7):
EYA1 FOXC1 ROBO2 UPK3A WNT5A GREM1 VUR

UMLS: C0221365
